# hsa-miR-3960

Organism: Homo sapiens
Source: Harmonizome dataset TargetScan Predicted Nonconserved microRNA Targets
Set type: microRNA
Association: target gene-microRNA associations predicted using nonconserved miRNA seed sequences
Measurement: association by computational motif search

Genes (67):
- ZNF423 (zinc finger protein 423)
- XKR7 (XK related 7)
- WWP2 (WW domain containing E3 ubiquitin protein ligase 2)
- CEP170B (centrosomal protein 170B)
- NUDT4 (nudix hydrolase 4)
- ADAMTSL2 (ADAMTS like 2)
- LIFR (LIF receptor subunit alpha)
- GAA (alpha glucosidase)
- DEXI (Dexi homolog)
- CBLN1 (cerebellin 1 precursor)
- PCYT2 (phosphate cytidylyltransferase 2, ethanolamine)
- MIF (macrophage migration inhibitory factor)
- MAN1C1 (mannosidase alpha class 1C member 1)
- HK3 (hexokinase 3)
- IP6K1 (inositol hexakisphosphate kinase 1)
- ASCL4 (achaete-scute family bHLH transcription factor 4)
- GPC1 (glypican 1)
- PIK3R2 (phosphoinositide-3-kinase regulatory subunit 2)
- RXRA (retinoid X receptor alpha)
- WDR45B (WD repeat domain 45B)
- LIPE (lipase E, hormone sensitive type)
- EMILIN2 (elastin microfibril interfacer 2)
- FZR1 (fizzy and cell division cycle 20 related 1)
- FMNL1 (formin like 1)
- CACNG7 (calcium voltage-gated channel auxiliary subunit gamma 7)
- SPSB1 (splA/ryanodine receptor domain and SOCS box containing 1)
- SLC45A4 (solute carrier family 45 member 4)
- RTL6 (retrotransposon Gag like 6)
- PDCD1 (programmed cell death 1)
- GRK6 (G protein-coupled receptor kinase 6)
- TNFRSF11A (TNF receptor superfamily member 11a)
- USP2 (ubiquitin specific peptidase 2)
- PRKAG2 (protein kinase AMP-activated non-catalytic subunit gamma 2)
- VOPP1 (VOPP1 WW domain binding protein)
- PLXNA1 (plexin A1)
- TLR6 (toll like receptor 6)
- USP20 (ubiquitin specific peptidase 20)
- PIP5K1C (phosphatidylinositol-4-phosphate 5-kinase type 1 gamma)
- ZNF490 (zinc finger protein 490)
- SH3GLB2 (SH3 domain containing GRB2 like, endophilin B2)
- STK11 (serine/threonine kinase 11)
- KATNIP (katanin interacting protein)
- POU3F1 (POU class 3 homeobox 1)
- HOXB13 (homeobox B13)
- PRKAR1B (protein kinase cAMP-dependent type I regulatory subunit beta)
- APC2 (APC regulator of Wnt signaling pathway 2)
- GNAI2 (G protein subunit alpha i2)
- PLIN4 (perilipin 4)
- MLLT1 (MLLT1 super elongation complex subunit)
- PAM16 (presequence translocase associated motor 16)
- CLPTM1 (CLPTM1 regulator of GABA type A receptor forward trafficking)
- IQSEC1 (IQ motif and Sec7 domain ArfGEF 1)
- PRRG2 (proline rich and Gla domain 2)
- CORO7-PAM16 (CORO7-PAM16 readthrough)
- PAX2 (paired box 2)
- SLC7A8 (solute carrier family 7 member 8)
- SLC29A4 (solute carrier family 29 member 4)
- SLC6A1 (solute carrier family 6 member 1)
- CDK5R2 (cyclin dependent kinase 5 regulatory subunit 2)
- ARAP1 (ArfGAP with RhoGAP domain, ankyrin repeat and PH domain 1)
- GPR88 (G protein-coupled receptor 88)
- FAAP20 (FA core complex associated protein 20)
- TRIM56 (tripartite motif containing 56)
- COL26A1 (collagen type XXVI alpha 1 chain)
- JAG1 (jagged canonical Notch ligand 1)
- NCOA1 (nuclear receptor coactivator 1)
- NTNG2 (netrin G2)

Link: http://www.targetscan.org/cgi-bin/targetscan/vert_70/targetscan.cgi?mirg=hsa-miR-3960
